Serotonin receptors
Homo sapiens, Harmonizome dataset Reactome Pathways 2024

Link: https://reactome.org/PathwayBrowser/#/R-HSA-390666
Set type: pathway
Association: protein-pathway associations from curated pathways
Measurement: association by literature curation

Genes (12):
HTR1A HTR1B HTR2A HTR4 HTR7 HTR1D HTR2C HTR6 HTR1E HTR5A HTR1F HTR2B
